SMOC1
Homo sapiens, miEAA, NPInter mature

microRNAs (19):
hsa-miR-4307, hsa-miR-497-3p, hsa-miR-3120-3p, hsa-miR-4301, hsa-miR-4318, hsa-miR-382-3p, hsa-miR-455-3p, hsa-miR-1264, hsa-miR-211-5p, hsa-miR-204-5p, hsa-miR-142-3p, hsa-miR-148b-3p, hsa-miR-609, hsa-miR-148a-3p, hsa-miR-548x-3p, hsa-miR-4252, hsa-miR-152-3p, hsa-miR-3123, hsa-miR-222-3p
